PMC3644282-1471-2164-14-110-S3.xls-Contextual Gene Set TCGA-GBM-OVOL2 OVOL2
Homo sapiens, Enrichr library Rummagene transcription factors

Study: PMC3644282
Set type: gene sets mined from supplementary tables of open-access papers
Resource: https://rummagene.com/

Genes (227):
ABL1, ADAR, AGL, AGO2, AIF1, AKT1, APOF, ARHGEF19, ARMCX3, ARPC1B, ART4, ARVCF, ASNSD1, ATP8B4, BAIAP3, BBS1, BIRC5, BLCAP, BNC2, BNIP1, BNIPL, C1GALT1, C7, CACNA1E, CALHM3,
CAMK2D, CCDC183, CD99L2, CDT1, CERS2, CFAP157, CHD8, CHST5, CHST6, CIAO1, CLDN19, CLDN3, CNDP1, COQ10B, CRELD2, CRNKL1, CRYGC, CSNK1G3, CYSLTR1, DCST2, DCT, DENND1C, DEPDC7, DIAPH1, DNTTIP2,
DPPA4, DPY19L2, DPY19L2P1, DPY19L2P2, DRAP1, DRD3, DRG2, DSE, DYNLT5, DZIP3, EEF1A2, EEF1AKMT3, EID2, EIF1, EIF3L, EPM2A, FANCD2, FASTK, FGL2, FIGNL1, FKBP2, FNDC3B, FOLR2, FOLR3, GALR3,
GAN, GATA1, GBP4, GBP7, GFOD1, GLYCTK, GNA11, GNB3, GPHB5, GRAMD1C, GRPEL2, HFE, HNRNPA1, HNRNPA1L2, HNRNPA1L3, HNRNPA3, HSD17B13, IL2RG, IL7, INTS6L, INTS7, JDP2, KCNJ14, KDM6B, KIF26A,
KLF12, KLHL20, KLHL23, KRT15, KRT6A, KRT6B, KRT6C, KRTAP5-10, KRTAP5-2, KRTAP5-7, KRTAP9-2, KRTAP9-3, KRTAP9-4, KRTAP9-6, KRTAP9-7, KRTAP9-8, KRTAP9-9, KTN1, LDLR, MAN1A1, MAST1, MBD3L1, MECOM, MEX3B, MIMS1,
MINPP1, MIPOL1, MKI67, MPG, MRPL4, MTF1, NAGPA, NAT10, NDP, NEUROD4, NMRK2, NSUN4, NUCLEOLIN, NUDT12, NUP85, NUS1, OPHN1, OR10A2, OR10A5, OR10T2, OR1B1, OR4C3, OR51B4, OR9G1, OSER1,
PABPC1, PABPC3, PARD6G, PDCD4, PELO, PES1, PHETA1, PIEZO1, POP4, POU2F1, PPP2R2C, PROKR1, PRSS22, PRSS38, PSAT1, PSMD10, PTP4A2, RAB11FIP4, RAB33B, RAB3GAP1, RAPGEF1, RBBP7, RC3H2, RHAG, RIN3,
SCRIB, SERP1, SH3GL3, SLA, SLC5A10, SLC6A8, SMARCC2, SMC6, STEEP1, STRN4, SUPT6H, SYT11, TADA3, TCEA3, TERF1, TFR2, TGFBR2, TMEM14B, TMEM14C, TMEM14DP, TMEM14EP, TMEM54, TMEM63A, TNFAIP3, TNFRSF1B,
TOB2, TOMM22, TPCN1, TPT1, TPT1P8, TRAIP, TRMT10C, TRNAU1AP, TRPA1, TXNDC15, UBAC1, UBE2J1, ULBP1, ULBP2, ULBP3, UNC93A, USP49, UTS2, WBP1, ZBTB7C, ZFP42, ZFP69, ZFR, ZG16, ZNF431,
ZNF654, ZSCAN10
